Endocytosis complex
Homo sapiens, Harmonizome dataset CM4AI U2OS Cell Map Protein Localization Assemblies

Set type: biological term
Association: protein-biological term associations from integrated AP-MS interactions and IF imaging
Measurement: association by data aggregation

Genes (15):
- TOM1 (target of myb1 membrane trafficking protein)
- WWP1 (WW domain containing E3 ubiquitin protein ligase 1)
- RABGEF1 (RAB guanine nucleotide exchange factor 1)
- LDAF1 (lipid droplet assembly factor 1)
- CLTC (clathrin heavy chain)
- CLTA (clathrin light chain A)
- ZNF114 (zinc finger protein 114)
- RABEP1 (rabaptin, RAB GTPase binding effector protein 1)
- EPN1 (epsin 1)
- RNF216 (ring finger protein 216)
- CUEDC1 (CUE domain containing 1)
- CLTCL1 (clathrin heavy chain like 1)
- TOLLIP (toll interacting protein)
- NEDD4 (NEDD4 E3 ubiquitin protein ligase)
- URGCP (upregulator of cell proliferation)
